# Regulation of Insulin-like Growth Factor (IGF) transport and uptake by Insulin-like Growth Factor Binding Proteins (IGFBPs)

Organism: Homo sapiens
Source: miEAA, miRPathDB Reactome mature

microRNAs (13):
- hsa-miR-152-3p
- hsa-miR-6078
- hsa-miR-3928-5p
- hsa-miR-29b-3p
- hsa-miR-127-5p
- hsa-miR-124-3p
- hsa-miR-29a-3p
- hsa-miR-29c-3p
- hsa-miR-5705
- hsa-miR-7110-5p
- hsa-miR-4479
- hsa-miR-6806-3p
- hsa-miR-451a
